Organism: Homo sapiens
Source: MSigDB 2026.2.Hs, GO biological process

Members (1226):
A1BG, ABHD2, ABL1, ACAP2, ACE, ACOD1, ACTA2, ACTN2, ACTN4, ACVR1, ACVR1B, ACVR1C, ACVR2A, ACVR2B, ACVRL1, ADAM17, ADAM9, ADAMTS12, ADAMTS3, ADAMTS7, ADAMTSL2, ADCY1, ADCY2, ADCY3, ADCY4,
ADCY5, ADCY6, ADCY7, ADCY8, ADCY9, ADGRG1, ADIPOQ, ADIPOR1, ADIPOR2, ADISSP, ADRA2A, ADTRP, AGRP, AGT, AGTR1, AGTR2, AGTRAP, AHCYL1, AHSG, AIFM1, AKAP8, AKR1C1, AKR1C2, AKR1C3, AKR1C4,
AKT1, AKT1S1, AKT2, AKT3, ALAS1, AMHR2, ANGPT1, ANGPT2, ANKRD1, ANKRD13C, ANXA1, AP3S1, APAF1, APC, APLN, APP, APPL1, APPL2, AQP1, AR, ARF6, ARID4A, ARID4B, ARID5A, ARK2C,
ARNT, ARPC3, ARRB2, ASIP, ASPN, ASS1, ASXL1, ATF2, ATP1A1, ATP1A2, ATP1A3, ATP2B1, ATP2B4, ATP5F1A, AVPR1A, AVPR1B, AVPR2, AXIN2, BAG4, BAIAP2, BAMBI, BBS2, BBS4, BCAR1, BCAR3,
BCAS3, BCL2L11, BCL9L, BDNF, BECN1, BGLAP, BLOC1S6, BLVRB, BMAL1, BMP10, BMP2, BMP4, BMP5, BMP6, BMP7, BMP8A, BMP8B, BMPER, BMPR1A, BMPR1B, BMPR2, BPTF, BRCA1, BRD8, BRMS1,
BRMS1L, C1orf116, C1QTNF12, C2CD5, CA2, CA3, CACNA1H, CACNA2D3, CAD, CADM4, CALCA, CALCOCO1, CALR, CAMK2A, CAPN10, CARM1, CASK, CASP3, CASP9, CASR, CAT, CAV1, CAV2, CBL, CBS,
CCBE1, CCDC62, CCKAR, CCL19, CCL2, CCL21, CCL5, CCN1, CCN3, CCNA2, CCR7, CD109, CD44, CD63, CDC6, CDH3, CDH5, CDK12, CDKN1C, CDKN2B, CEACAM1, CEP128, CEP57, CER1, CFL1,
CFLAR, CGA, CGB3, CHRD, CHRDL1, CHRDL2, CHURC1, CIB1, CIDEA, CILP, CITED1, CITED2, CLDN1, CLDN18, CLDN5, CLOCK, CNOT1, CNOT2, CNOT9, COL1A1, COL1A2, COL3A1, COL4A2, CORO1B, CPEB1,
CPEB2, CPNE3, CPS1, CRB2, CREB1, CREB3L1, CREBBP, CRHBP, CRHR1, CRHR2, CRIM1, CRIPTO, CRK, CRKL, CRY1, CRY2, CSF2RA, CSH1, CSH2, CSHL1, CSK, CSNK1E, CSNK2B, CST11, CSTF2,
CTBP2, CTNNB1, CTSB, CTSD, CTSH, CTSL, CTSS, CUL1, CUL3, CUL7, CXCL13, CXCL8, CYBA, CYFIP1, CYFIP2, CYP11A1, CYP11B1, CYP11B2, CYP24A1, CYP26A1, CYP26B1, CYP26C1, CYP27B1, DAB2, DAB2IP,
DAND5, DAXX, DCN, DDIT4, DDR2, DDRGK1, DDX17, DDX5, DDX54, DEFA1, DEFA1B, DEFA3, DENND4C, DHRS3, DKK3, DLL1, DLL4, DLX1, DLX3, DLX5, DMD, DNAAF4, DNAI1, DNM3OS, DOCK3,
DOK5, DSTYK, DUSP1, DUSP22, DUSP3, DYNC1LI2, E2F1, ECHDC3, EDN1, EDNRA, EEF1A1, EEF2, EEF2K, EFCAB6, EGFR, EGLN2, EGR3, EHD1, EHD4, EID2, EIF4A3, ELAPOR2, EMD, EME1, EMILIN1,
ENG, ENPP1, ENSG00000274276, EP300, EPN2, EPRS1, ERBB2, ERFE, ERN1, ERRFI1, ESR1, ESR2, ESRRA, ESRRB, ESRRG, EZH2, FAM107A, FAM89B, FAT1, FBH1, FBN1, FBN2, FBP1, FBXL15, FBXO43,
FBXW7-AS1, FBXW8, FECH, FER, FERMT1, FERMT2, FEZ1, FFAR3, FGB, FGF1, FGF10, FGF16, FGF17, FGF18, FGF19, FGF2, FGF20, FGF21, FGF22, FGF23, FGF3, FGF4, FGF5, FGF6, FGF7,
FGF8, FGF9, FGFBP3, FGFR1, FGFR2, FGFR3, FGFR4, FGFRL1, FIBP, FKBP1A, FKBP8, FLCN, FLRT1, FLRT2, FLRT3, FLT1, FLT3, FLT4, FMOD, FNTA, FOLR1, FOS, FOSB, FOXA1, FOXC1,
FOXC2, FOXD1, FOXE1, FOXH1, FOXO1, FOXO3, FOXO4, FOXP1, FRS2, FRS3, FSHB, FSHR, FST, FSTL3, FURIN, FUT7, FYN, G6PC1, GAB1, GALNT3, GAREM1, GAS1, GATA1, GATA4, GCG,
GCGR, GCK, GCLC, GCLM, GCNT2, GDF1, GDF10, GDF11, GDF15, GDF2, GDF3, GDF5, GDF6, GDF7, GDF9, GFRA1, GH1, GH2, GHR, GHRL, GHSR, GIPC1, GIT1, GKAP1, GLG1,
GLP1R, GLP2R, GNAQ, GNAS, GNB1, GNG2, GNRHR, GNRHR2, GOT1, GPC1, GPER1, GPLD1, GPR150, GPR155, GPR173, GPR22, GRB10, GRB14, GRB2, GREM1, GREM2, GRIA1, GSK3A, GSK3B, GSTP1,
GTF2H1, HAP1, HAS1, HAS2, HCN2, HCRTR1, HCRTR2, HDAC1, HDAC2, HDAC5, HDAC6, HDAC9, HES1, HES5, HEYL, HFE, HGF, HGS, HHEX, HIF1A, HIF1AN, HIPK2, HIVEP1, HJV, HMGA2,
HMGCS2, HNF4A, HNRNPU, HPGD, HRAS, HRG, HSP90AA1, HSP90AB1, HSPA1A, HSPA1B, HSPA8, HSPB1, HTRA2, HTRA3, HTRA4, HYAL1, HYAL2, IBSP, ID1, IDE, IGF1, IGF1R, IGF2, IGFBP1, IGFBP2,
IGFBP7, IL12A, IL12B, IL17F, IL17RD, IL1B, IL23R, IL4, ILK, ING1, ING2, INHBA, INHBB, INPP5K, INS, INSIG1, INSIG2, INSR, INSRR, INTS9, IQGAP1, IRS1, IRS2, IRS4, ISL1,
ITGA3, ITGA5, ITGB1, ITGB1BP1, ITGB3, ITGB5, JAK1, JAK2, JAK3, JCAD, JUN, KANK1, KANK2, KAT2A, KAT2B, KBTBD2, KCP, KDM1A, KDM3A, KDM4C, KDM5B, KDM5D, KDR, KIDINS220, KIF16B,
KL, KLF1, KLF11, KLF15, KLF2, KLF3, KLF4, KLF5, KLF9, KMT2A, KMT2D, KNSTRN, LANCL2, LATS1, LATS2, LBH, LCN2, LDLRAD4, LEFTY1, LEFTY2, LEMD3, LEP, LEPR, LEPROT, LGMN,
LHB, LHCGR, LHX1, LIMS1, LMO3, LPIN1, LPIN2, LPIN3, LRG1, LRIT3, LRP2, LRP8, LRRC32, LTBP2, LTBP3, LTBP4, LYN, MAGI2, MAP1B, MAP2K3, MAP2K5, MAP3K7, MAPK1, MAPK14, MAPK3,
MAPK7, MAPKAP1, MAPKAPK2, MAPT, MARS1, MAS1, MBD5, MCM7, MDM2, MED1, MEF2C, MEGF8, MEN1, MGARP, MICOS10-NBL1, MIR1-1, MIR100, MIR101-1, MIR103A1, MIR106A, MIR107, MIR10A, MIR10B, MIR1224, MIR125B1,
MIR1271, MIR1298, MIR130A, MIR140, MIR142, MIR143, MIR145, MIR146A, MIR149, MIR15A, MIR15B, MIR16-1, MIR17, MIR181A2, MIR183, MIR18A, MIR195, MIR196A1, MIR199A1, MIR199B, MIR19A, MIR19B1, MIR200C, MIR204, MIR208A,
MIR20A, MIR21, MIR210, MIR212, MIR214, MIR23A, MIR26A1, MIR27A, MIR27B, MIR296, MIR29B1, MIR302B, MIR302C, MIR30A, MIR30B, MIR323A, MIR329-1, MIR339, MIR342, MIR361, MIR372, MIR373, MIR376C, MIR424, MIR4632,
MIR490, MIR493, MIR497, MIR498, MIR503, MIR520C, MIR573, MIR885, MIR9-1, MIR93, MIR98, MIRLET7A1, MIRLET7B, MIRLET7F1, MIRLET7G, MKKS, MMRN2, MN1, MSTN, MT-ND3, MT1G, MT3, MTCL2, MTMR4, MTOR,
MTSS2, MUS81, MYO1C, MYO5A, MYOCD, MZB1, NBL1, NCK1, NCOA1, NCOA2, NCOA3, NCOA4, NCOR1, NCOR2, NDEL1, NDNF, NEDD4, NEUROD1, NFE2L2, NFIA, NFKB1, NFKBIZ, NGF, NGLY1, NKX2-1,
NKX3-1, NKX6-1, NLK, NODAL, NOG, NONO, NOS1, NOTCH1, NPFFR1, NPFFR2, NPPA, NPTN, NR0B1, NR1D1, NR1D2, NR1H2, NR1H3, NR1H4, NR2C1, NR2E1, NR2E3, NR2F2, NR3C1, NR3C2, NR4A1,
NR4A2, NR4A3, NR5A1, NR5A2, NREP, NRP1, NRP2, NRROS, NRXN1, NSMF, NTF3, NTF4, NTRK1, NTRK2, NTRK3, NUCKS1, NUMA1, NUS1, OCSTAMP, OGT, OPRD1, OR51E2, OSBPL8, OSTN, OTOP1,
OTX2, OVOL2, OXTR, PADI2, PAGR1, PAK1, PAK2, PALS1, PAQR7, PAQR8, PARK7, PARP1, PAX8, PBLD, PCK1, PCK2, PCSK6, PCSK9, PDCD4, PDCD5, PDCD6, PDE2A, PDE3A, PDE3B, PDE8A,
PDGFB, PDGFD, PDGFRA, PDGFRB, PDGFRL, PDK2, PDK4, PDPK1, PEG10, PELP1, PENK, PER1, PGF, PGR, PGRMC2, PHB1, PHEX, PHIP, PHOX2B, PIAS2, PID1, PIK3C2A, PIK3CA, PIK3CB, PIK3CD,
PIK3R1, PIK3R2, PIK3R3, PIM1, PIN1, PIP4K2A, PIP4K2B, PIP4K2C, PITX3, PKD1L1, PKD2, PKLR, PKM, PKN1, PLA2G1B, PLA2G2A, PLCB1, PLCG1, PLK5, PLPP1, PMEPA1, PNPLA3, POR, POSTN, POU4F2,
POU5F1, PPARA, PPARD, PPARG, PPARGC1B, PPM1A, PPP1R8, PPP1R9B, PPP3CA, PPP5C, PRAME, PRDM16, PRKAA1, PRKAA2, PRKACA, PRKAR1A, PRKAR1B, PRKAR2A, PRKAR2B, PRKCA, PRKCB, PRKCD, PRKCI, PRKCQ, PRKCZ,
PRKD1, PRKD2, PRKDC, PRL, PRLR, PRMT1, PRMT2, PRMT5, PROKR1, PROKR2, PROX1, PSG9, PTF1A, PTGDR, PTGDR2, PTGER2, PTGER4, PTGFR, PTH, PTK2, PTPN1, PTPN11, PTPN12, PTPN2, PTPRE,
PTPRK, PXN, QRFPR, RAB10, RAB13, RAB14, RAB31, RAB35, RAB8A, RACK1, RAF1, RAMP1, RAMP2, RAMP3, RAP1A, RAP1GAP, RAPGEF1, RAPGEF2, RARA, RARB, RARG, RARRES2, RB1, RBBP4, RBBP7,
RBFOX2, RBPJ, RBPMS2, RBX1, RDX, RELA, REST, RGCC, RGMA, RGMB, RHOQ, RHOXF1, RIPK1, RNF111, RNF14, RNF6, ROBO1, ROBO2, ROCK1, ROCK2, RPS6KB1, RUNX2, RWDD1, RXFP1, RXFP2,
RXRA, RXRB, RXRG, SACK1G, SAFB, SAFB2, SAP130, SAP30, SAP30L, SCGB2A1, SCGB2A2, SCNN1A, SCNN1B, SCNN1D, SCNN1G, SCUBE1, SCUBE2, SCUBE3, SCX, SDCBP, SELENOS, SEMA6A, SERPINB9, SERPINF1, SESN3,
SFR1, SFRP1, SFRP4, SH2B2, SH3GL2, SHC1, SHCBP1, SHISA2, SHOC2, SIK2, SIN3A, SINHCAF, SIRT1, SKI, SKIL, SKOR1, SKOR2, SKP1, SLC22A12, SLC25A33, SLC26A6, SLC27A1, SLC27A4, SLC2A10, SLC2A4,
SLC30A10, SLC34A1, SLC39A14, SLC39A5, SLC4A7, SLC5A5, SLC9A1, SLIT2, SLIT3, SLX4, SMAD1, SMAD2, SMAD3, SMAD4, SMAD5, SMAD5-AS1, SMAD6, SMAD7, SMAD9, SMARCA4, SMC1A, SMOC2, SMURF1, SMURF2, SNAI2,
SNCA, SNRNP70, SNW1, SNX25, SNX5, SNX6, SOCS1, SOCS2, SOCS7, SORBS1, SORL1, SOS1, SOS2, SOST, SOSTDC1, SOX10, SOX11, SOX5, SOX6, SOX9, SP1, SP100, SP7, SPART, SPHK1,
SPI1, SPINT1, SPRED1, SPRED2, SPRED3, SPRY1, SPRY2, SPRY3, SPRY4, SRARP, SRC, SRD5A1, SREBF1, SRSF5, SST, SSTR1, SSTR2, SSTR3, SSTR4, SSTR5, STAT3, STAT5A, STAT5B, STAT6, STC1,
STK11, STK16, STMN2, STRAP, STRN3, STUB1, STXBP4, SUDS3, SULF1, SULF2, SYAP1, TADA3, TAF1, TAT, TBC1D4, TBX1, TBX2, TBX20, TCF21, TCF7L2, TET1, TFAP2B, TFAP4, TFPI, TGFB1,
TGFB1I1, TGFB2, TGFB3, TGFBR1, TGFBR2, TGFBR3, TGFBR3L, TGFBRAP1, TGIF1, THBS1, THRA, THRB, TIGAR, TLR4, TMEM100, TMEM108, TMEM119, TMEM204, TMEM53, TMF1, TNFAIP6, TNFSF4, TNS2, TOP1, TP63,
TRARG1, TRERF1, TRH, TRIB3, TRIM16, TRIM24, TRIM33, TRIM68, TRIM71, TRIP4, TSC2, TSC22D1, TSHB, TSHR, TSPAN32, TWF2, TWSG1, TYK2, UBA5, UBE2D1, UBE2D3, UBE2L3, UBE2O, UBE3A, UBR5,
UCN2, UCP1, UCP2, UCP3, UFL1, UFM1, UFSP2, UGCG, UGT1A1, UGT1A10, UGT1A3, UGT1A4, UGT1A5, UGT1A6, UGT1A7, UGT1A8, UGT1A9, URI1, USF1, USP15, USP26, USP8, USP9X, USP9Y, VAMP2,
VASN, VDR, VEGFA, VEGFB, VEGFC, VEGFD, VEPH1, VIL1, VPS11, VPS18, VPS54, VSTM2A, VTN, VWA2, VWC2, VWC2L, WASF1, WBP2, WFIKKN1, WFIKKN2, WNT1, WNT10A, WNT2, WNT4, WNT5A,
WNT7A, WT1, WWOX, XBP1, XCL1, XIAP, YWHAG, YWHAH, ZBTB7A, ZBTB7B, ZDHHC17, ZDHHC7, ZEB2, ZFP36, ZFP36L1, ZFP36L2, ZFYVE27, ZFYVE9, ZMIZ1, ZNF366, ZNF423, ZNF451, ZNF703, ZNF764, ZPR1,
ZYX

Set: GOBP_CELLULAR_RESPONSE_TO_ENDOGENOUS_STIMULUS
cellular response to endogenous stimulus
Exact source: GO:0071495
